# PMC7403583-41598 2020 69884 MOESM2 ESM.xlsx-Sheet1-Supplementary Table 1 Differentially Expressed Genes FDR Q 0 05 In U2932 ROCK2 KD Vs Scrambled shRNA Constrols ROCK2

Organism: Homo sapiens
Source: Enrichr library Rummagene kinases
Set type: gene sets mined from supplementary tables of open-access papers
Resource: https://rummagene.com/

Genes (1292):
PPP2R2D, HOXC6, VPS13B, FMNL3, CD96, ENDOD1, SLC39A11, FAM228B, KPNA2, CDK11A, IGF2BP3, RPAP1, SMAD3, CHERP, ALKBH5, DENND4B, HOMER1, SKA3, PEA15, MRPL45, STAM, EIF4EBP3, PLPBP, NUDC, IL21R,
CGB1, HLA-DRB5, DOT1L, RASSF1, OXLD1, FOXN3, UNKL, LY75, PELP1, NACC1, RBM10, COPRS, ATAD3B, COL14A1, LAMP2, NCDN, SAYSD1, TSTD1, UPF1, GLA, PCDHGB1, STAT5A, RAP2C, TMBIM1, YDJC,
H2AC8, PIDD1, SLC11A2, TFAP2A, STK17B, CD24, PP2D1, CENPA, FLAD1, REEP5, RAE1, CCNC, UBR5, PAX6, MARCHF6, COQ8A, KIF13A, PRAG1, EPSTI1, PSMA4, SCFD1, PPP1R12C, PPP1R16B, GFM2, MLH3,
SNX6, ZBTB48, RTN1, LILRA2, URM1, COL24A1, LILRB5, SPHK2, NCKAP1L, ATXN10, LRRC47, PTPN22, TRMU, GJD3, ASB7, GSAP, FNTB, LFNG, KCNIP4, SPRYD4, BRCA1, PGM1, EVI2B, TMEM87B, PCDHGC3,
DENR, PHLDB2, SLC25A13, LILRA1, CYP1B1, CEMIP2, RBMS3, TAF6, TUBA1B, MRPL18, SH3PXD2A, RIGI, TMSB10, DCN, H3-5, MYH3, CES4A, HYPK, TRPS1, LHX1, FHL1, CGB2, UTRN, CLASRP, RFPL3,
RAB9B, CD70, CYP4V2, ETS2, ASAP2, LRRC49, MUTYH, WDR90, NEURL4, FKBP5, SUGP1, SNX4, TMEM64, ERCC1, PDCD1, PABPC4, SPR, COQ8B, TNK1, ETFA, PICALM, PANK4, TARBP2, CCDC39, RPP25,
LRRC56, DENND4C, KCNK13, PSME1, RFPL2, RASSF2, PARD6G, ZC3H18, DVL1P1, CES3, IFT81, CABLES1, GALNT13, CD55, TRIP6, KANK3, HROB, DUSP2, DYNC1I1, EPN2, GRP, RNF126, EEF1AKMT3, SF3A2, HSCB,
TAMM41, ZNF354B, BANP, CDC20, SPINDOC, BCS1L, RBMS2, REXO1, LIMK2, PPA2, GPR18, MLLT11, IL10, AGTPBP1, PAK4, DTX4, MVK, TOP3B, METTL13, KCTD1, CCL3L3, NME1-NME2, AHSA1, PPP2R5C, CHMP4B,
CHURC1-FNTB, RBBP9, MEF2D, OVOL3, SIRT6, GLS, AXIN1, TUT1, KIF9, MRM1, E4F1, TMED10, CDKN2A, P2RY10, ACADM, P2RY2, TNFAIP3, CACHD1, CXCR5, CMC2, BCAR3, SNAPC4, RAB3GAP2, HCFC1, OSCP1,
SCML4, LETMD1, STAP2, DDX52, SIGLEC6, CSTF1, ARPC3, TLR6, CACTIN, SLC4A2, CDC34, TMEM216, PLK3, SCNN1G, PRICKLE1, SLC9A8, HIPK2, ATP5PO, TMCC2, COLGALT2, PPIE, TXN, DENND2A, CACNB2, USP19,
LRRC14, APOL6, ARR3, ITGA4, RAVER1, TASL, RNF40, SLC25A5, GPD1L, CCAR2, ADARB1, CCNYL2, TIPIN, SGTA, CALM2, TLCD4, SGIP1, GATC, ALDH18A1, RUBCN, GGA3, MRGPRX3, MACC1, ITGB8, SAMTOR,
TMBIM4, NISCH, SP140, LDHAL6B, TBC1D10B, PPP2R5B, CTBS, EPN1, BTAF1, PDLIM1, CD320, HINT2, DDX51, TONSL, H2AC4, RPAIN, CCND3, FOXR1, GFI1, RFPL4AL1, SYNGAP1, STK39, ABT1, NCOA1, SPOUT1,
CTU1, TIPARP, SIAH2, MTMR7, CTNND2, ZNF318, PTEN, IL12A, RHBDD3, SFSWAP, ZNF830, PAK2, RBM38, RANGAP1, SEMA7A, CNOT6L, MAPK8IP3, MYL12B, HLA-DRB1, PRPF31, CA2, PCLO, ALDH3A2, FOXD2, SETD1A,
HAUS5, OAS2, FBXL19, PDE3B, FERMT3, ZNF598, RPUSD1, ZNF397, HLA-DRB4, GSDME, STXBP1, BSN, MYG1, PORCN, UBE2L6, GDPD1, SYNJ2, CREBZF, CCDC69, GLUD1, SCNN1B, RTL8C, MAEA, OAF, RINL,
NELFA, MMAB, AKAP11, NUP62, DNAJA4, DNASE1, MRPS7, SMIM10L1, CEP89, GINS3, MT2A, TRAF2, PJA2, RBM48, RHOBTB3, CDT1, PEX3, ME1, PRXL2C, RAD52, MAGEB6, PTP4A3, LTO1, MTG2, CFAP157,
MNDA, GTF2IRD2, XAF1, WASHC3, EPB41L4A, LONP1, FRA10AC1, LIMS1, APEX2, XRCC1, PTPRC, VARS2, PTPN12, TVP23A, FOXI1, FOXO1, TSPAN33, DEDD2, PACC1, PLGRKT, NFKBIB, SMIM45, RNF32, DNAI3, SH2B1,
TRIM41, CORO1C, CFDP1, PHLDA1, UBXN2B, RIBC2, AVIL, GTF2IRD2B, CAPN15, MCM3, CDIPT, HNRNPUL1, FYN, RPL13A, GALNT10, IGHMBP2, NUCB2, HOMER3, MDM4, ST8SIA4, FBXO44, RFPL4A, MYO19, RAB34, SLF2,
CCDC51, JAKMIP3, EIF4B, MRPL46, DVL1, ZMAT3, FASN, UPF3B, FMO5, IL15RA, CD72, EMC6, BRD4, TAF1C, CREB1, SNRNP70, PDE9A, CGB8, CACNA2D2, MCOLN2, BRCA2, RNF123, TAF3, MED26, CPSF1,
TMUB1, SETBP1, MRPS12, RLN1, ZNF358, SYNGR2, ATRN, SKIC3, PMP22, CTSO, SLC12A2, LHB, ACOT9, APOM, SEMA3A, UBLCP1, COX4I1, FBXL6, ZNF282, MRI1, ADAM9, HIC2, CHAF1A, ACVR2A, CDPF1,
MCPH1, ATP2A2, HLA-DQA1, SLC29A3, POMK, PI4K2B, MAPK8IP1, TRMT61A, BCL2A1, DUSP19, ANKRD44, RAI1, HDAC5, PCDHGA6, SLC26A6, CARMIL2, ACIN1, TRIM28, JAKMIP2, CD33, PPP3CA, XXYLT1, MED18, PUS7L, LY9,
ADTRP, UBR3, XRCC3, UVSSA, GOLT1B, MRPL1, PRCP, CASP1, GPX7, DROSHA, MST1, ATP11A, NUCKS1, LRCH4, ENTREP3, CLCN5, SRBD1, PTCH1, WDR41, EARS2, LARP1B, MELTF, PPP4R4, RLN2, KYNU,
APPL1, LILRB2, NAAA, PYCR2, ASB14, AGA, TASOR2, SP2, STAT4, RARG, SLC2A9, TRMT1, PHF11, KLHL21, MLLT1, LDLRAD4, ZNF593, UTP3, TEX12, PAIP2B, RARRES2, MKS1, PCDH9, IAH1, CDC37,
KDM2B, TYW3, TNFRSF13C, ZNF878, NLGN4Y, RAB40AL, CDCA4, BMF, EGR1, DNAJB5, SCAMP4, POLI, NLRC4, SMIM26, COX5A, PCNT, MYORG, PRKD3, CCL3L1, LZTR1, UBFD1, CLIC4, FCHO1, NAXD, DDA1,
SRGN, HLA-DMA, APBA3, MOK, HOXC5, NOA1, HSPD1, ASAH1, MIDN, ACRV1, TRIM56, WDFY1, HHEX, SKIC2, BCL2, GMEB2, ZNF646, RFC5, ERLIN2, DLG1, FAM221A, ZNF583, NLGN4X, LDHAL6A, RAD50,
RAB27A, POLR1D, FAM149A, INPP5D, DGAT2, REEP4, KRABD3, CTDP1, MRPS5, SEPTIN7, ARL1, AGER, NSG1, CCDC66, SLC39A8, VPS51, NMT2, RANBP3, PHKG2, JMJD8, MED20, RTEL1, ARFGAP2, E2F2, MID1IP1,
APLP2, PDGFD, SRI, RALGPS2, GLMN, MINK1, SRPRB, TIGIT, HSP90AA1, ADO, JAG1, PANX2, MT1X, ZDHHC11B, DBT, EPHB4, RAB40A, SERINC5, PIAS4, MOXD1, ZNHIT2, RPUSD4, CD47, MZF1, PHOSPHO1,
CD74, PLP2, PRKRIP1, CCDC71L, ZYX, BCAR1, DIAPH2, ZNF787, SSUH2, MSTO1, ELOA, ATAD3C, FHL3, DRAM2, MRPS2, GALNT1, RPL18, LILRA4, RGS3, CD83, DCLK2, SOX5, DOCK11, HSPA1L, PRRG2,
TTI1, CCDC9, RIMKLA, CCDC191, NIF3L1, FBN1, TMSB4X, GCNT1, CAB39, ZFAND2A, BCDIN3D, LUC7L2, CDK11B, DFFB, HDAC9, MTCH2, PILRB, FTH1, MRGPRX4, NOP53, LNPEP, TSNAXIP1, HNRNPUL2, NDUFA5, NFYC,
CAPG, COX7C, DYRK2, NDOR1, NFATC2, MGAT2, SEC62, ST3GAL5, PELI1, PPP1R37, ARL6IP1, SMIM13, S100A4, PRKAB2, CSNK1G2, DTX3, TRMT2A, CCDC120, PARN, STRBP, PLEKHA7, FAXDC2, NR3C1, PHACTR1, ARHGAP15,
CARS1, DDX56, MCM2, NCKAP5L, KLF3, S100A6, ZBTB37, NME2P1, PRKAR1A, SKP1, LRBA, ALDH9A1, CDKN2B, ZNF414, RTL8A, HERC3, LARP4B, PCDHB6, ELL, CREM, SPC25, AARS2, GNA11, HLA-DRA, MCUB,
CBX4, EML4, RENBP, AGTRAP, LMBR1, ZDHHC2, LPIN3, USP24, ITGB1BP2, BABAM2, ADAM19, MRPL2, PER1, H3C13, PEDS1, TMEM259, CYP20A1, H3C14, MEN1, WIZ, CMPK1, CCDC181, SMYD2, RUNX1, MTERF1,
SP140L, CLSPN, SLC35E1, FAM107B, RAB40B, LYRM1, MRPL30, ANAPC2, RAB5IF, SMPD4, EXOSC4, RECQL4, TANK, CPAP, ELOVL3, CHD1L, ERAP1, MCC, CARNS1, CR2, DOK3, BCL2L12, CBR3, MON1B, FASTKD4,
WRN, CYB5D1, PDIA6, LY75-CD302, RHNO1, PAK1, HSPB1, MPC1, ZFP36L1, NFKBIE, ZNF668, FECH, SPAG1, HSP90AA4P, FOXP1, SMAP2, MRFAP1L1, SAT1, NFKBIL1, SLC29A2, KHSRP, LIAS, PIK3AP1, MAGEB6B, TMEM38B,
MST1L, TEPSIN, PRPS2, ISL2, LETM2, ICE2, NAP1L5, TRAK1, MRPS10, FUOM, UGT8, RPS9, KLF10, SNX2, WRAP53, FLVCR2, DCAF15, CIZ1, SURF2, SLC23A2, YARS2, SREK1IP1, CGB5, TMX4, FYTTD1,
CCNYL1, CDK14, LAMTOR5, HLA-DMB, TNFAIP8, HARS2, MAP1A, PABPN1, SRSF6, ZDHHC11, FAM186B, HSPH1, DDX49, TMEM132B, HEATR5A, UBALD1, TMEM106B, OAS1, GAB2, ZSWIM1, WDR83, PEAK1, DNAH11, TPRG1, DTL,
LYN, PSPC1, BMP6, TICAM1, ALCAM, UBAC2, NOL12, RRP8, MPEG1, NRCAM, CAPZA2, CGB3, CPNE1, KCNK10, LTBP1, DNMT3A, SRP72, CHST2, CHRNA10, MED24, PRDX4, COPS7B, ACTRT3, COXFA4, CD79A,
ZNF628, AKT1S1, AIG1, IFIT3, METTL17, HPRT1, PPID, HGS, SLC5A6, BIRC6, NIPSNAP2, RYR2, KRI1, CD36, LGR6, NAB2, CCDC88B, HLA-DRB3, FAM131C, S100A1, NLK, CCL18, UBXN2A, DMXL1, ADRM1,
PRSS53, FNDC1, SUCLG2, HMGN3, ASPHD2, ZNF574, DENND11, RTL8B, CNKSR1, ATXN7L2, GLUD2, NOTCH2, CEP295, ARHGAP27, PSMB8, HEATR5B, KCNMB2, TTC39C, ZNF444, PEDS1-UBE2V1, MSANTD1, ITPR1, PROSER3, TXLNB, CALR3,
DDX54, MAP3K7CL, RPL36A, FCF1, H3-3A, MRGPRX2, CELF3, KCNMB3, OSBPL1A, SUGP2, ST6GAL1, PIP5K1B, DND1, COG6, PLCB1, ANKRD13D, KMO, TFAP2E, DHX30, CD63, ANKRD52, RASSF5, MFN1, SFMBT2, KAT2A,
PLEK, FUT8, PARP10, MRC2, CAV1, HSPA1A, SLC22A17, CAMK2D, APOL1, ZNF532, CYB561A3, RNASEH2B, MIIP, CLCN4, GRWD1, TMED6, SCAI, SERPINF1, SLC27A3, ATAD3A, STAU2, GYG1, CDC27, CGB7, FEN1,
DENND1C, SWAP70, PANK1, CHEK1, TMEM11, MON1A, SCAF1, LIPA, LAMB1, RFPL1, RMI1, MSRB2, WDR73, NARS2, BMP2K, PITPNA, LZTS2, MAFG, PEX26, IKZF2, IFNGR1, GCC2, GTF2F1, BHLHE40, RND1,
NME2, WDR91, UNC79, MAP2K6, NPRL2, LSR, HSPA4L, ZNF280C, DHX37, IKBIP, FBXO8, OSBPL8, TTC21A, RNF19A, INTS5, JAM2, CCNL1, OSGEP, EML5, LAP3, RBSN, GAB4, ARHGAP25, SERINC2, GRTP1,
THEM5, PGD, GNG13, ROCK2, COL2A1, SLC27A2, SLC15A2, HACD1, DTD1, MRPS18A, PHRF1, DHX34, DOCK10, GPR63, CSRNP1, NOL4L, MAP3K8, XAB2, ARX, TAOK3, HSDL2, TRIT1, SMPDL3A, STIP1, NPRL3,
STMN1, SRSF4, DOHH, RABGAP1L, SESN3, RASA1, GOLPH3L, JAML, TACC3, SLC4A5, SUMO2, GMPR, EXOC6B, ZNF764, ATAT1, DCAF6, FH, PGS1, LBX2, STXBP4, NABP1, SIX2, TMEM45A, RFC4, H3C15,
FCMR, MDC1, PCDHGB2, ZEB2, APOL2, ZNF217, RIC3, DGKZ, EIF2B4, FCRL3, BAIAP2L2, PCNX2, TOP3A, MIER2, SERAC1, HIRIP3, CPT1A, TMEM123, CNOT3, DYNLT4, ACBD6, REL, TCHP, DQX1, CLUH,
ECSIT, FCRL5, CHMP4BP1, EVI2A, BRICD5, SLX4, CEP72, CNGA1, RAD9A, SMPD2, DECR1, MAPRE2, LILRA6, DCTN5, KLK14, EDEM1, RPL17, RAB30, FAM13A, PIK3CG, ARID5B, FGD3, ARHGAP42, CDC42, ERG28,
BRI3, GPC5, SERINC4, LRRC45, NOC2L, DGCR8, BSPRY, MGMT, RHOT2, NBN, CCDC142, PICK1, FAM50B, FOXK1, CIITA, MCAT, INPP5E, SYT11, TMEM79, WARS1, LYPLA1, CCL3, MECR, LGALS8, VPS13A,
MRFAP1, EIF4E3, ERICH6, CCDC106, EDC4, AARS1, FAM169A, TUT4, RAB11FIP1, SRRM2, ACTR2, DGAT1, SNX30, NCOA3, NDUFA7, IL12RB1, PSMC3IP, NPHP4, SAFB2, SLC14A2, KIAA0753, ABHD12, PSMA3, SELENOS, PTPRJ,
TEX2, NSF, CBX2, HK1, PRR14, ZNF692, FBXO6, SNRPB, DRC4, PROZ, TELO2, KDM3A, TMEM234, SPRN, ADAT3, NRROS, SHISA5, RNF8, SESN1, ZNF385A, PAN2, CECR2, CCDC107, ENKD1, ATP2B4,
CD86, MYL12A, SPDL1, BNIP3, HLA-DQA2, GLIS2, IKZF1, ROM1, DYNLL1, RNFT2, SBNO2, SUCO, TMED3, LILRA3, MANBAL, ZGPAT, CCNYL3, BLNK, ATP1B2, E2F1, CLYBL, YJU2, EEF2, LILRB1, DTNBP1,
PSTPIP1, CAPNS1, ZBTB7A, DEGS1, ARV1, TJP3, PPP2R5E, ARHGEF1, RILPL2, ILF3, BACH1, PEX5L, TPM1, SLC25A22, CYB5R4, MTCL1, WNT3, PYHIN1, PRR22, GATB, MSS51, GTF2E2, MTHFS, KHDRBS2, PTBP3,
ANXA7, IL2RG, TWSG1, KLHL17, CCDC121, SND1, LAT2, HSPBP1, SREBF1, TIMM44, WDR1, STK4, ERI2, ZC3H4, LCP1, SECTM1, DFFA

Study: PMC7403583
